Gene set: PMC4196925-pone.0109760.s005.xlsx-Supp Table 1 Genes In Immune mo-RORC Mod RORC
Species: Homo sapiens
Database: Enrichr library Rummagene transcription factors
Study: PMC4196925
Set type: gene sets mined from supplementary tables of open-access papers
Resource: https://rummagene.com/

Genes (53):
NTN4, NCOR2, CD5, IL17RE, HABP4, GIPC1, SPOCK2, CD27, IFT38, KIF5C, LCK, SIRPG, TSPAN15, BICDL1, CD3G, RORC, HSD17B8, GOLGA7B, CLIC5, SV2A, CD2, SIRPB1, CD6, ZFYVE9, UBASH3A,
KLRG1, AGFG2, CCDC85C, BCL11B, CAMK2N1, ADAM12, PDGFB, TSPAN18, FAM171A1, PERP, LTK, FLT3LG, LRFN3, PLEKHB1, CCDC167, THEM5, IL7R, GPR171, PCSK1N, MACROH2A2, ITM2A, RARG, HCN2, DPP4, CD3D,
NPDC1, CD3E, AQP3
